redox
Homo sapiens, Harmonizome dataset GeneRIF Biological Term Annotations

Set type: biological term
Association: gene-biological term associations from literature-supported statements describing functions of genes
Measurement: association by literature curation

Genes (285):
ABCB1, ACADSB, ACP1, ACP5, ADIPOQ, AHCY, AHSP, AIFM1, ALB, ANXA1, APEX1, APOA1, APOA4, APOE, APOH, APP, AQP8, ASIC1, ASS1, ATM, ATP2A2, ATP5F1A, ATP7A, BACH1, BAD,
BAX, BCAT1, BCAT2, BCL2, BLVRA, BOLA1, CA9, CALB1, CASP9, CBS, CCL2, CCL5, CCN2, CCS, CD81, CDKN1A, CDKN2A, CEBPB, CFTR, CHCHD4, CISD1, CLIC2, CLIC4, COMMD1, CORO1A,
COX19, CP, CR2, CRYAA, CRYAB, CSTB, CXCL8, CYB5R2, CYBA, CYBB, CYGB, CYP11A1, CYP17A1, DCXR, DDIT3, DEFA5, DNMT1, DNMT3A, DNMT3B, DUOX1, DUSP3, DVL1P1, EDN1, EDNRB, EGR1,
ELAVL1, EP300, EPAS1, EPHX1, ERO1A, ESR1, F3, FBLN5, FDX1, FKBP1B, FOXO3, FPR1, FYN, G6PD, GAPDH, GCLC, GFER, GGT1, GGT2P, GLRX, GLRX2, GPD1L, GPX1, GPX3, GPX4,
GSTM1, GSTP1, GSTT1, HIF1A, HLA-B, HMGB1, HMOX1, HMOX2, HRAS, HSD17B10, HSF1, HTRA1, ICAM1, IDH2, IDO1, IGF1, IL1A, IL1B, IL27, IL4, INS, IREB2, ITGA2, ITGA2B, ITGA4,
ITGB3, ITPR1, JUN, KCNK2, KCNMA1, KCNQ4, KDR, KEAP1, KPNA2, KRAS, KRT18, LETM1, LGALS1, LGALS9, MACROH2A1, MAOA, MAOB, MAP2K2, MAP2K6, MAPK1, MAPK14, MAPK3, MAPK8, MEIS1, MICAL2,
MIEN1, MIF, MPO, MSRB1, MT3, MTAP, MTHFR, MYH9, MYO5A, MYO5B, MYO5C, NAT1, NCF1, NDOR1, NFE2L2, NFKB1, NGB, NMRAL1, NNT, NOS3, NOX1, NOX4, NOXA1, NPC1, NQO1,
NQO2, NR3C1, OGG1, ORAI1, ORAI3, P4HB, PAX8, PDCD10, PDGFB, PDGFRB, PDIA2, PDIA3, PEX5, PFKFB3, PINK1, POMC, POR, PPARGC1A, PPIA, PPIB, PPIC, PPID, PRDX1, PRDX2, PRDX4,
PREP, PRKAB1, PRKCQ, PRNP, PRXL2A, PTP4A1, PTPN1, QSOX1, RAC1, RAF1, RARA, RB1, RELA, RELB, RHEB, RNF7, RNLS, ROMO1, RRM2, RRM2B, RYR1, RYR2, S100A4, S100A8, S100A9,
S100B, SCN5A, SCO1, SCO2, SCP2, SCRIB, SELENOF, SELENOH, SELENOK, SELENON, SELENOS, SENP1, SENP3, SHC1, SIRT1, SIRT3, SLC23A2, SLC7A11, SLC8B1, SMAD3, SNCA, SOD1, SOD2, SOD3, SP1,
SPR, SQSTM1, SRXN1, STK25, SUMO1, TFAP2C, TGFB1, TGM2, TIGAR, TLR7, TLR8, TNF, TNFRSF11B, TNFSF11, TOP2A, TP53, TRPC3, TRPM2, TSC1, TSC2, TXN, TXNL1, TXNRD1, TXNRD2, UCP2,
UPP2, VDAC1, VEGFA, VKORC1, VOPP1, VWF, XRCC3, XRCC5, YWHAE, YY1
